Organism: Rattus norvegicus
Source: miEAA, GO Annotations indirect mature

microRNAs (2):
- rno-miR-133b-3p
- rno-miR-133a-3p

microRNA set: regulation of synaptic vesicle budding from presynaptic endocytic zone membrane (GO:0098694)
